Compounds and their targets, Probes & Drugs
Organism: Homo sapiens

UAMC-3203: ALOX15 (biochemical pActivity 7.92)
ML094: ALOX15 (biochemical pActivity 8.0)
SRS11-92: ALOX15 (biochemical pActivity 8.22)
BLX3887: ALOX15 (cellular pActivity 7.68)
PD004351: ALOX15 (inhibitor)
compound 34 [PMID: 20866075]: ALOX15 (inhibitor; biochemical pActivity 8.0); ALOX12 (biochemical pActivity 8.49)
(Hydroxyethyloxy)Tri(Ethyloxy)Octane: ALOX15B (biochemical pActivity 4.04); PNLIP (inhibitor)
?-acetyl-Boswellic Acid: ALOX15B (biochemical pActivity 4.91); PTGES (cellular pActivity 5.52)
WAY-320057: ALOX15B (biochemical pActivity 5.58); ALDH1A1 (biochemical pActivity 5.72)
(±)5-HETE: ALOX5 (biochemical pActivity 4.11; cellular pActivity 4.11)
PD217642: ALOX5 (biochemical pActivity 4.28); PTGS1 (cellular pActivity 5.24); PTGS2 (cellular pActivity 5.24)
WAY-325163: ALOX5 (biochemical pActivity 4.36)
(±)5-HETE lactone: ALOX5 (biochemical pActivity 4.57; cellular pActivity 4.64)
PD088501: ALOX5 (biochemical pActivity 4.7); OXER1 (cellular pActivity 5.81)
WY-28342: ALOX5 (biochemical pActivity 4.71); PTGS1 (biochemical pActivity 4.48); PTGS2 (biochemical pActivity 4.48)
PRIFELONE: ALOX5 (biochemical pActivity 5.01); PTGS1 (biochemical pActivity 7.27); PTGS2 (biochemical pActivity 7.27)
(+)-3,3'-bisdemethyltanegool: ALOX5 (biochemical pActivity 5.04); ALOX15 (cellular pActivity 6.12); PTGS2 (cellular pActivity 4.13)
PD182632: ALOX5 (biochemical pActivity 5.1)
PD218296: ALOX5 (biochemical pActivity 5.11)
PD186596: ALOX5 (biochemical pActivity 5.16; cellular pActivity 4.9)
(-)-3,3'-bisdemethylpinoresinol: ALOX5 (biochemical pActivity 5.23); ALOX15 (cellular pActivity 6.28)
GSK-3 inhibitor IX: ALOX5 (biochemical pActivity 5.24)
BW 755C: ALOX5 (biochemical pActivity 5.24; cellular pActivity 5.52); PTGS1 (biochemical pActivity 4.62; cellular pActivity 4.92); PTGS2 (biochemical pActivity 4.62; cellular pActivity 4.92)
PD186784: ALOX5 (biochemical pActivity 5.25)
PD227405: ALOX5 (biochemical pActivity 5.28)
TAGORIZINE: ALOX5 (biochemical pActivity 5.31)
PD182643: ALOX5 (biochemical pActivity 5.34)
PD180148: ALOX5 (biochemical pActivity 5.35)
PD182540: ALOX5 (biochemical pActivity 5.35)
PD210625: ALOX5 (biochemical pActivity 5.42; cellular pActivity 6.03); MPEG1 (cellular pActivity 5.04)
Biphenyl-4-carboxylic acid hydroxyamide: ALOX5 (biochemical pActivity 5.44; cellular pActivity 5.39)
PD179505: ALOX5 (biochemical pActivity 5.47); PTGS1 (biochemical pActivity 4.51); PTGS2 (biochemical pActivity 4.51)
PD186595: ALOX5 (biochemical pActivity 5.47; cellular pActivity 5.4)
TETRAHYDROCURCUMIN: ALOX5 (biochemical pActivity 5.5); ACHE (biochemical pActivity 4.39); OR51E2 (cellular pActivity 6.24)
PD180714: ALOX5 (biochemical pActivity 5.51); PTGS1 (biochemical pActivity 4.17); PTGS2 (biochemical pActivity 4.17)
JMC-4: ALOX5 (biochemical pActivity 5.52); PTGES (biochemical pActivity 5.28)
PD179598: ALOX5 (biochemical pActivity 5.52); PTGS1 (biochemical pActivity 4.7); PTGS2 (biochemical pActivity 4.7)
PD227645: ALOX5 (biochemical pActivity 5.55)
A 81834: ALOX5 (biochemical pActivity 5.57); ALOX5AP (biochemical pActivity 5.57)
PD231798: ALOX5 (biochemical pActivity 5.58)
